CK syndrome
Xenopus tropicalis, Alliance of Genome Resources disease annotations

A lipid metabolism disorder characterized by increased methylsterol levels in cells and cerebrospinal fluid, mild to severe cognitive impairment, seizures, microcephaly, cerebral cortical malformations, dysmorphic facial features, and thin body habitus that has material basis in hemizygous mutation in the NSDHL gene on chromosome Xq28.

Identifier: DOID:0111898
Synonyms: X-linked intellectual disability-microcephaly-cortical malformation-thin habitus syndrome; X-linked mental retardation with thin body habitus and cortical malformation
Parent terms: is a X-linked recessive disease; is a complex cortical dysplasia with other brain malformations; is a microcephaly; is a syndrome; is a lipid metabolism disorder; is a Thinness; is a X-Linked Intellectual Developmental Disorders
Evidence codes: IEA electronic annotation

Associated genes (1):
- nsdhl (NAD(P) dependent 3-beta-hydroxysteroid dehydrogenase NSDHL): implicated via orthology, IEA based on NSDHL (Hsa)
